Organism: Homo sapiens
Source: ChIP-Atlas target genes
Method: ChIP-seq peaks within 5 kb of the transcription start site, averaged over public experiments; at most 1,000 genes are listed

Genes ranked by mean peak score (26):
- LYNX1-SLURP2 (LYNX1-SLURP2 readthrough)
- LYNX1 (Ly6/neurotoxin 1)
- MTRNR2L1 (MT-RNR2 like 1 (pseudogene))
- GRTP1 (growth hormone regulated TBC protein 1)
- MTRNR2L8 (MT-RNR2 like 8 (pseudogene))
- PMF1-BGLAP (PMF1-BGLAP readthrough)
- PMF1 (polyamine modulated factor 1)
- MTRNR2L2 (MT-RNR2 like 2 (pseudogene))
- MSH3 (mutS homolog 3)
- DHFR (dihydrofolate reductase)
- IGSF8 (immunoglobulin superfamily member 8)
- SEPTIN9 (septin 9)
- RGPD2 (RANBP2 like and GRIP domain containing 2)
- RGPD1 (RANBP2 like and GRIP domain containing 1)
- DUX4 (double homeobox 4)
- CFAP410 (cilia and flagella associated protein 410)
- RAB22A (RAB22A, member RAS oncogene family)
- COL23A1 (collagen type XXIII alpha 1 chain)
- SYPL1 (synaptophysin like 1)
- STK17A (serine/threonine kinase 17a)
- RAD51AP2 (RAD51 associated protein 2)
- PERM1 (PPARGC1 and ESRR induced regulator, muscle 1)
- ZNF784 (zinc finger protein 784)
- MTRNR2L9 (MT-RNR2 like 9 (pseudogene))
- PIM1 (Pim-1 proto-oncogene, serine/threonine kinase)
- HSD11B2 (hydroxysteroid 11-beta dehydrogenase 2)

Factor: CDK11A (cyclin dependent kinase 11A)
